Compound: PD120587
Species: Homo sapiens
Database: Probes & Drugs

Targets (4):
- FTL (ferritin light chain): biochemical pActivity 4.4
- NOD1 (nucleotide binding oligomerization domain containing 1): biochemical pActivity 5.82
- NPSR1 (neuropeptide S receptor 1): biochemical pActivity 5.3
- AMPC: biochemical pActivity 4.25
